# hrh2

Organism: Homo sapiens
Source: Harmonizome dataset GeneRIF Biological Term Annotations
Set type: biological term
Association: gene-biological term associations from literature-supported statements describing functions of genes
Measurement: association by literature curation

histamine receptor H2. Histamine is a ubiquitous messenger molecule released from mast cells, enterochromaffin-like cells, and neurons. Its various actions are mediated by histamine receptors H1, H2, H3 and H4. Histamine receptor H2 belongs to the family 1 of G protein-coupled receptors. It is an integral membrane protein and stimulates gastric acid secretion. It also regulates gastrointestinal motility and intestinal secretion and is thought to be involved in regulating cell growth and differentiation. Alternatively spliced transcript variants encoding different isoforms have been found for this gene. [provided by RefSeq, Aug 2008] (NCBI Entrez Gene Database, 3274)

Genes (3):
HRH1, HRH4, HRH2
